oligopeptide transport
Candida dubliniensis CD36, Gene Ontology annotations

The directed movement of oligopeptides into, out of or within a cell, or between cells, by means of some agent such as a transporter or pore. Oligopeptides are molecules that contain a small number (2 to 20) of amino-acid residues connected by peptide linkages.

Identifier: GO:0006857
Parent terms: is a peptide transport; is a nitrogen compound transport
Child terms with annotated genes: oligopeptide transmembrane transport (3); dipeptide transport (1); tripeptide transport (1)
Aspect: biological process
Evidence codes: IEA electronic annotation

Genes annotated directly (2):
- PTR2 (Ptr2p): acts upstream of or within, IEA
- PTR22 (Ptr22p): acts upstream of or within, IEA

Further genes annotated to more specific terms (2):
- CD36_27190 (putative oligopeptide transporter)
- YCF1 (ATP-binding cassette glutathione S-conjugate transporter)
